Organism: Mus musculus
Source: TFLink, small-scale evidence

Targets (3):
- Ccn5 (cellular communication network factor 5): inferred by curator [TRRUST]; PMID 17533366, 29087512
- Igf1 (insulin-like growth factor 1): inferred by curator [TRRUST]; PMID 17533366, 29087512
- Myc (Myc proto-oncogene, bHLH transcription factor): inferred by curator [TRRUST]; PMID 15073177, 29087512

Transcription factor: Htatip2 (HIV-1 Tat interactive protein 2)
